Transcription factor: PPP1R10 (protein phosphatase 1 regulatory subunit 10)
Species: Homo sapiens
Database: TransmiR v3, ChIP-seq

Level 1: binding at a predicted promoter (23):
hsa-mir-10396a hsa-mir-10400 hsa-mir-10401 hsa-mir-12136 hsa-mir-1302-10 hsa-mir-1302-3 hsa-mir-3178 hsa-mir-3180-2 hsa-mir-3648-1 hsa-mir-3648-2 hsa-mir-4292 hsa-mir-4304 hsa-mir-4672 hsa-mir-5188 hsa-mir-5194 hsa-mir-6511a-2 hsa-mir-6516 hsa-mir-6724-1 hsa-mir-6724-2 hsa-mir-6724-3 hsa-mir-6770-2 hsa-mir-6859-3 hsa-mir-8078

Level 2: binding at a promoter supported by high-throughput data (19):
- hsa-mir-130b
- hsa-mir-150
- hsa-mir-1539
- hsa-mir-301b
- hsa-mir-3132
- hsa-mir-3177
- hsa-mir-324
- hsa-mir-3909
- hsa-mir-4485
- hsa-mir-4489
- hsa-mir-4512
- hsa-mir-4648
- hsa-mir-4655
- hsa-mir-4663
- hsa-mir-6079
- hsa-mir-612
- hsa-mir-637
- hsa-mir-6768
- hsa-mir-937
